Transcription factor: Tcf12 (transcription factor 12) (part 6 of 8)
Species: Mus musculus
Database: UniBind robust binding sites
Method: ChIP-seq peaks with a well-placed motif match, within 1000 bases of a transcription start site; from most of the collection's experiments

Genes with a site, most supported first, continued:
2210420H20Rik, Tshz1, Dipk1c, ENSMUSG00000089744, Rttn, Mir6359, Tmx3, Tesmin, ENSMUSG00000082848, Ndufv1, Cabp4, Gpr152, Rad9a, Gm30082, Clcf1, ENSMUSG00000117873, ENSMUSG00000117718, Lrfn4, Rce1, Ctsf, Dpp3, Slc29a2, Rin1, Cnih2, Sf3b2,
Gm50203, Cst6, Tsga10ip, Fibp, Efemp2, ENSMUSG00000117861, Ovol1, Rnaseh2c, Slc25a45, Sac3d1, ENSMUSG00000083458, Mir192, Mir194-2, Ehd1, Gm14963, Gm50198, ENSMUSG00000079467, ENSMUSG00000052188, Rps6ka4, Catsperz, Kcnk4, Spindoc, ENSMUSG00000099923, ENSMUSG00000095690, Wdr74,
Eml3, Rom1, Mta2, Rab3il1, ENSMUSG00000117700, Dagla, Vwce, Tmem109, Zp1, Ms4a13, 4930526L06Rik, Stx3, ENSMUSG00000086213, ENSMUSG00000117699, Foxb2, Pcsk5, Gm50181, Carnmt1, Trpm6, 1110059E24Rik, Abhd17b, ENSMUSG00000098739, Gm41821, Mamdc2, Fxn,
Dmrt3, Gm50378, Slc1a1, Cdc37l1, Plgrkt, Cd274, Gm50373, ENSMUSG00000118329, Ch25h, Gm26902, Htr7, ENSMUSG00000087783, Gm50112, Btaf1, Gm25268, Cyp26c1, Cep55, Rbp4, Cc2d2b, Zfp518a, Mir8092, Blnk, Lcor, Frat1, Frat2,
Rrp12, Pgam1, Gm23113, 4933411K16Rik, Marveld1, Golga7b, Gm16244, ENSMUSG00000092250, Nkx2-3, Slc25a28, BC037704, Cpn1, Gm6951, Ndufb8, Mrpl43, Twnk, Pdzd7, Tlx1, Lbx1, Gm29594, Npm3, Gm15491, Nolc1, Gbf1, 4833438C02Rik,
Psd, Sufu, Arl3, Sfxn2, As3mt, Pdcd11, Atp5mk, Gm55328, Stn1, Gsto1, ENSMUSG00000092966, Itprip, Cfap58, Gm45352, ENSMUSG00000118369, Smndc1, ENSMUSG00000117768, Dusp5, Pdcd4, Acsl5, Zdhhc6, Vti1a, Gm17197, Gm32441, Gm32492,
Fhip2a, Spmip5, Vax1, Slc18a2, Gm29261, Emx2, Emx2os, 2700089I24Rik, ENSMUSG00000053117, Csf2ra, Rpp38, Meig1, Phyh, Upf2, Proser2, ENSMUSG00000087485, ENSMUSG00000118578, Gm13256, Gata3, Gm26478, ENSMUSG00000083900, Prkcq, Rbm17, Itga8, Gm37811,
C1ql3, Trdmt1, Hacd1, Mir7655, Ptf1a, Gm13377, Apbb1ip, Gm13422, Nsmf, ENSMUSG00000092845, Noxa1, Rnf208, Lrrc26, Grin1os, Fbxw5, Traf2, Gm27196, Qsox2, Inpp5e, Abo, Cacfd1, AA645442, Vav2, Brd3os, ENSMUSG00000063611,
Gtf3c5, Pkn3, Spout1, Lrrc8a, ENSMUSG00000100747, Nup188, Dolk, Ntmt1, Ptges, BC005624, Prdm12, Qrfp, Aif1l, Nup214, ENSMUSG00000099155, Dnm1, Ptges2, Ttc16, Ptrh1, Garnl3, Gm38011, ENSMUSG00000085987, ENSMUSG00000086904, ENSMUSG00000087635, Hspa5,
Rabepk, Cutal, ENSMUSG00000085599, Stom, Ggta1, ENSMUSG00000081841, Gm13446, ENSMUSG00000106994, Ptgs1, Or1j9-ps1, Gpr21, Strbp, Crb2, Gm13589, Psmb7, Gm13474, Wdr38, ENSMUSG00000085755, Gm13504, Mir5129, ENSMUSG00000098367, Orc4, Mbd5, Kif5c, Tnfaip6,
Gm13522, ENSMUSG00000025201, Arl6ip6, Prpf40a, ENSMUSG00000084938, 4930555B11Rik, Acvr1c, Acvr1, ENSMUSG00000086129, Ly75, ENSMUSG00000087518, Kcnh7, Gm13593, Slc38a11, Mir6337, Scn3a, Scn2a, ENSMUSG00000085386, Gm13629, Scn9a, Scn7a, B3galt1, Klhl23, Mettl5, ENSMUSG00000085735,
Gm13631, Sp5, Erich2, Erich2os, Cybrd1, Metap1d, Sp3os, Sp3, Gm11084, Sp9, Scrn3, Cirsr, Gm13703, ENSMUSG00000084791, Evx2, Gm28309, Hoxd10, Hoxd9, Gm28793, ENSMUSG00000104570, Mir10b, Hoxd1, Gm13652, ENSMUSG00000100303, Ift70b,
Ift70a2, Ift70a1, Cyct, Osbpl6, Ttn, Gm14469, Neurod1, ENSMUSG00000083284, Nup35, Gm22652, Itgav, Slc43a1, Slc43a3, Cnot12, Or5ak25, Or5m3b, Or8u8, Gm20734, Fnbp4, Ptpmt1, ENSMUSG00000091037, Rapsn, Slc39a13, Ddb2, Arhgap1,
Zfp408, Chrm4, Creb3l1, Gm13780, 4631405J19Rik, Gm13807, Mir7001, Alx4, Hsd17b12, Ldlrad3, Apip, Pdhx, Ehf, A930006I01Rik, Gm13996, D430041D05Rik, ENSMUSG00000082379, Gm13885, ENSMUSG00000098946, ENSMUSG00000099243, Wt1os, BB218582, Gm20638, Platr8, Lpcat4,
ENSMUSG00000105420, Arhgap11a, Aqr, Zfp770, Dph6, Gm13972, Spred1, Thbs1, Fsip1, Inafm2, Ccdc32, Dnajc17, Zfyve19, Gm14207, Rtf1, Sptbn5, Snap23, Stard9, AV039307, Ttbk2, Ubr1, Ccndbp1, Mapda, Lcmt2, Tubgcp4,
Zscan29, Serf2, Hypk, Serinc4, Sord, Duoxa1, Ctxn2, Dut, Eid1, Secisbp2l, Ap4e1, Itpripl1, Ciao1, Tmem127, Gpat2, Mal, Gm29010, Anapc1, Gm14011, Zc3h8, F830045P16Rik, Nop56, Ebf4, Ptpra, Ddrgk1,
Slc4a11, Hspa12b, Gm14281, Prnp, Prn, AU019990, Lrrn4, Plcb1, Gm14210, ENSMUSG00000082849, Mkks, Slx4ip, Gm56450, ENSMUSG00000085504, Snrpb2, Rrbp1, Kat14, Pet117, Polr3f, Dzank1, Naa20, Insm1, 9030622O22Rik, Cd93, ENSMUSG00000083964,
Zfp345, Sdcbp2, Srxn1, Nrsn2, Defb36, Rem1, Bcl2l1, Tpx2, Xkr7, Ccm2l, Tm9sf4, Bpifa3, Snta1, Cbfa2t2, Actl10, Rpl5-ps2, Gm14215, Pigu, Mir695, Ncoa6, Acss2os, Myh7b, Nfs1, Romo1, Gm14224,
Aar2, Rab5if, 5430405H02Rik, Sla2, Ctnnbl1, 1700060C20Rik, D630003M21Rik, Gm14205, Sack1d, Emilin3, ENSMUSG00000082514, L3mbtl1, Mir7003, Kcnk15, Ywhab, Stk4, Kcns1, Sdc4, Eppin, Dnttip1, Wfdc3, Zswim1, Pltp, Ocstamp, Slc2a10,
Gm11461, Arfgef2, Stau1, ENSMUSG00000077698, Ptgis, Gm11475, Ripor3, Gm14236, Mocs3, Dpm1, ENSMUSG00000093752, Gm14250, Dok5, Gm14272, ENSMUSG00000085949, Mims2, Aurka, Cstf1, Bmp7, Ctcfl, Pmepa1, Pmepa1os, Ankrd60, Gnasas1, ENSMUSG00000098342,
ENSMUSG00000098535, Prelid3b, ENSMUSG00000078902, ENSMUSG00000078872, Sycp2, ENSMUSG00000061897, Mtg2, Adrm1, Mir3091, Gata5, Mir1a-1, Tcfl5, Gid8, Birc7, Eef1a2, Helz2, Myt1, ENSMUSG00000083397, Zfhx4, 1700003N22Rik, Hey1, Gm16337, ENSMUSG00000104092, Impa1, Zfand1,
Cyp7b1, ENSMUSG00000082766, Gm43672, Gm37136, Gm7558, Ghsr, ENSMUSG00000085702, ENSMUSG00000065361, ENSMUSG00000102505, Lrriq4, Sec62, ENSMUSG00000097786, Phc3, Prkci, Slc7a14, Mfn1, Pex5l, Ttc14, ENSMUSG00000106584, ENSMUSG00000044434, Sox2, Gm42693, Gm6639, Mccc1, Mccc1os,
Zfp267, Gm12532, Gm42752, Pcdh10, 2610316D01Rik, Mir6379, ENSMUSG00000037910, ENSMUSG00000102715, Gm10728, ENSMUSG00000102808, Gm43804, ENSMUSG00000085174, ENSMUSG00000105444, Trpc4, ENSMUSG00000104831, Exosc8, Alg5, Gm43555, Sohlh2, Gm38186, ENSMUSG00000103905, Slc33a1, Ssr3, ENSMUSG00000048916, ENSMUSG00000103513,
Lekr1, ENSMUSG00000103620, Gfm1, Rarres1, ENSMUSG00000090941, Gm20754, Gm37256, 4930589L23Rik, Ppid, Gask1b, ENSMUSG00000102191, Gm42468, Gm42476, Rbm46, Rps3a1, Gm37933, Kirrel1, Fcrl1, Etv3, Etv3l, Ntrk1, Insrr, Bcan, 1700113A16Rik, Rhbg,
Glmp, Bglap3, Pmf1, Sema4a, Mex3a, Mir1905, Rxfp4, Syt11, Ash1l, Dap3, ENSMUSG00000105204, Scamp3, Pygo2, Chrnb2, Gm55835, Nup210l, Slc39a1, Gm16048, S100a13, S100a1, S100a14, S100a6, ENSMUSG00000082826, Crct1, S100a10,
C2cd4d, Gm38411, Tuft1, ENSMUSG00000085250, ENSMUSG00000084058, Pogz, Psmd4, Pip5k1a, Tmod4, Gm128, Hormad1, Gm42743, H2bc18, Ankrd35, Pdzk1, Acp6, Prkab2, Sec22b, Gm15999, Phgdh, ENSMUSG00000082185, Gm42941, Mab21l3, Gm43243, Sycp1,
Olfml3, ENSMUSG00000085754, Gm29561, ENSMUSG00000104835, Wdr77, Atp5pb, Gm42890, Cimap3, ENSMUSG00000106093, ENSMUSG00000050179, Slc16a4, Rbm15, Gm5279, Alx3, Csf1, Gstm5, 4933431E20Rik, Gstm6, ENSMUSG00000089664, Gpr61, Sypl2, ENSMUSG00000105961, ENSMUSG00000083462, Gm12523, Mybphl,
ENSMUSG00000088185, Gm43435, Tmem167b, Gm43097, Rnpc3, Dph5, A930005H10Rik, ENSMUSG00000105729, Sass6, Trmt13, Slc72a1, Slc35a3, Agl, Palmd, 4930455H04Rik, Snx7, Dpyd, ENSMUSG00000084674, 4930432M17Rik, Abca4, Dnttip2, Gm42836, Gm43569, ENSMUSG00000106562, Mettl14,
Ndst3, Tram1l1, Gm43006, Neurog2, Tifa, Gm43652, Gm28543, Pitx2, Gm27195, Gm43072, 6330410L21Rik, Col25a1, Rpl34, Gm42997, Gm42449, Aimp1, Tbck, Ppa2, Gm43254, Mir1895, ENSMUSG00000097911, Cisd2, Gm42822, Dapp1, Kyat3,
Mcoln2, Rpf1, Prkacb, Gm42949, Ptgfr, Gm43618, ENSMUSG00000105023, ENSMUSG00000099114, Gm43833, Slc44a5, AI606473, Lrriq3, Fpgt, 1810013D15Rik, Cth, ENSMUSG00000055216, Gm24337, Gm11809, Gdf6, Gm11827, Dpy19l4, Esrp1, Fsbp, Gem, Gm11841,
Rbm12b1, Cibar1, Pip4p2, Calb1, Nbn, Coq3, ENSMUSG00000082876, Ufl1, Fut9, Mdn1, Srsf12, ENSMUSG00000095588, Akirin2, Rars2, Orc3, Mob3b, Ndufb6, Aptx, Spink4, Ube2r2, Kif24, Nudt2, Dctn3, Ccl27a, Phf24,
Vcp, Atp8b5, Fam221b, Tmem8b, Gm12492, ENSMUSG00000102880, 5730488B01Rik, Shb, Tbc1d2, Gabbr2, Anks6, Alg2, Sec61b, Msantd3, Tmeff1, Gm12442, Pgap4, Grin3a, Gm12475, Smc2, Smc2os, Nipsnap3b, Mexis, Tal2, ENSMUSG00000087077,
ENSMUSG00000084404, Gm26657, Elp1, Abitram, Ctnnal1, Tmem245, ENSMUSG00000092345, Ptbp3, ENSMUSG00000046145, E130308A19Rik, Mup6, Hdhd3, Alad, Pole3, 4933430I17Rik, Gm11209, Kif12, Brinp1, ENSMUSG00000099273, Cer1, Snapc3, Gm27046, Sh3gl2, ENSMUSG00000054351, Gm12602,
Mtap, Gm12655, Junos, Gm28096, Cyp2j7-ps1, ENSMUSG00000104479, Foxd3, Itgb3bp, ENSMUSG00000086385, Leprot, Gm12797, Dynlt5, Prkaa2, Gm12731, Ttc4, Gm12746, Gm12802, Yipf1, Dmrtb1, Magoh, Czib, Cpt2, Echdc2, Orc1, Prpf38a,
Gm17354, Agbl4, ENSMUSG00000085323, Pdzk1ip1, Cyp4a29-ps1, Tmem275, Lrrc41, Uqcrh, ENSMUSG00000028698, ENSMUSG00000082592, Tmem69, Rpl36-ps8, Gm12994, Eif2b3, Dynlt4, ENSMUSG00000070834, Rps8, Gm26330, Snord55, ENSMUSG00000094405, 1700012C08Rik, Klf17, Gm17114, Artn, Ptprf,
Tie1, Gm12862, Gm12898, Gm8439, Cap1, Bmp8b, Gm55994, Rhbdl2, Mycbp, Utp11, 1700125G02Rik, Gnl2, Mrps15, Lsm10, Col8a2, Ago4, Clspn, Zmym1, Ak2, Fndc5, Sync, ENSMUSG00000082468, Tmem234, Eif3i, Dcdc2b,
Txlna, Kpna6, Khdrbs1, Tinagl1, Sdc3, Laptm5, Gm25261, Gm12962, Ptpru, Oprd1, Gmeb1, Snhg12, Rcc1, Eya3, Fam76a, Wasf2, Cd164l2, Tmem222, Nr0b2, Gpatch3, Pigv, Gm29942, Cep85, Fam110d, Slc30a2,
Aunip, Selenon, Ldlrap1, Rhd, Tmem50a, Rsrp1, Mir700, Gm15979, ENSMUSG00000088179, 1700029M20Rik, Ifnlr1, Il22ra1, Myom3, Cnr2, Pithd1, Id3, Tcea3, Hnrnpr, ENSMUSG00000066178, Tex46, Gm12986, Gm22180, C1qa, 1700037C06Rik, Gm13001,
ENSMUSG00000092848, ENSMUSG00000093294, ENSMUSG00000101493, Usp48, Ece1, Hp1bp3, AB041806, Gm25280, Pla2g2e, Micos10, ENSMUSG00000080708, Ubr4, Gm13027, ENSMUSG00000086159, Necap2, Arhgef19, ENSMUSG00000085395, Epha2, 4930455G09Rik, Gm13062, ENSMUSG00000081792, Gm42346, Smarca5-ps, Gm13226, Gm13168,
ENSMUSG00000073716, Gm21411, ENSMUSG00000082779, ENSMUSG00000081179, Plod1, Fbxo2, Disp3, Dffa, Pgd, ENSMUSG00000086949, Gpr157, Gm16079, Errfi1, 1700045H11Rik, Tnfrsf9, Vamp3, Gm13096, Gpr153, Rnf207, Nphp4, Gm13174, ENSMUSG00000084987, Rer1, Morn1, Cfap74,
Gnb1, Slc35e2, Mmp23, Atad3a, Atad3aos, Tmem278, Ccnl2, Ints11, Cptp, Gatad1, Lrrd1, Fzd1, Gm43112, Fam237b, Cfap69, Steap4, ENSMUSG00000105068, Abcb1a, Abcb1b, Gm5106, Elapor2, Gm15734, Pclo, ENSMUSG00000096936, Magi2,
Rsbn1l, A630072M18Rik, Ptpn12, ENSMUSG00000081242, Psmc2, Dnajc2, Nup42, ENSMUSG00000086729, Asic3, Cdk5, Crygn, 1700096K18Rik, Gm43141, Xrcc2, Rbm33, Shh, Adgrf3, Drc1, Dpysl5, Mapre3, ENSMUSG00000106229, Emilin1, Preb, Slc30a3, Mpv17,
Fndc4, Gpn1, ENSMUSG00000107142, Slc4a1ap, Supt7l, Gm10463, ENSMUSG00000107078, Ppp1cb, Gm43852, ENSMUSG00000106896, Letm1, Gm43458, Sh3bp2, Nop14, Grk4, Adra2c, ENSMUSG00000103608, Gm43377, Acox3, Gm40318, Gm1043, Zbtb49, Lyar, Slc2a9, Wdr1,
Hs3st1, ENSMUSG00000107259, Bst1, Fgfbp1, Gm43509, Ldb2, Med28, Ncapg, 1600023N17Rik, Slit2, C130083M11Rik, Zcchc4, Gm40304, Cckar, Gm43396, Gm43199, Gm43041, ENSMUSG00000093780, Rhoh, Chrna9, Gm42737, Gabrg1, Gabra2, Commd8, Corin,
Nipal1, Slc10a4, Zar1-ps, 1700071G01Rik, Gm42571, Cwh43, Spata18, Gsx2, ENSMUSG00000088210, ENSMUSG00000107061, Kdr, ENSMUSG00000072852, Rest, Mir5098, Utp3, Dck, Adamts3, Mthfd2l, Ereg, Gm19610, 1700063O14Rik, Odaph, Naaa, Nup54, Stbd1,
Mrpl1, Anxa3, Paqr3, Gm2861, Gm42759, Bmp3, ENSMUSG00000089062, Enoph1, ENSMUSG00000085915, 5430416N02Rik, ENSMUSG00000098711, ENSMUSG00000098793, Gm42690, ENSMUSG00000087786, Gm15777, Abraxas1, Gm43514, Gm42987, Gm43272, Gm17978, Klhl8, Hsd17b11, Thoc2l, Abcg3, Gbp8,
Gbp4, Gm26872, ENSMUSG00000099061, Gm29464, Gm22557, n-R5s173, Glmn, Rpap2, Gm26692, ENSMUSG00000105421, Ube2d2b, Dipk1a, Pigg, Gm43081, Atp5me, ENSMUSG00000118523, Dgkq, ENSMUSG00000106028, Crlf2, Gm15446, Gm35315, Gtpbp6, Pole, Pxmp2, Ddx51,
Noc4l, Chek2, Hscb, Mn1, Gm42489, E130006D01Rik, ENSMUSG00000105376, 1700028D13Rik, Cryba4, Ccdc121rt2, Sez6l, Gm27004, Grk3, Sgsm1, Wscd2, Gm42797, Alkbh2, ENSMUSG00000086302, Gm42789, Git2, Ankrd13a, 4930515G01Rik, Hnf1a, Unc119b, Mlec,
Srsf9, Msi1, Gm43231, Mir7029, ENSMUSG00000107237, Taok3, Rfc5, ENSMUSG00000086075, Nos1, Gm9754, Hrk, ENSMUSG00000095477, Gm43052, 1700021F13Rik, Lhx5, Lhx5as1, Dtx1, Oas2, Oas1c, Oas1b, Oas1a, Oas1d, Ptpn11, Erp29, Pheta1,
ENSMUSG00000104719, Gm44574, Setd1b, Hpd, Lrrc43, Hip1r, Gm37939, Vps37b, ENSMUSG00000106261, Gm37415, Ddx55, Atp6v0a2, Ccdc92, Gm32585, ENSMUSG00000104932, Tmem132b, Gm42495, Gm42498, Piwil1, ENSMUSG00000105483, ENSMUSG00000105271, Ran, Phkg1, Kctd7, Tmem248,
Gm6598, Sbds, A330070K13Rik, Gm28616, Rcc1l, B230377A18Rik, Rfc2, Eif4h, Eln, ENSMUSG00000107318, Mettl27, Bud23, Dnajc30, ENSMUSG00000106913, Trim50, Mir7033, ENSMUSG00000094372, Por, Mir7034, Zp3, ENSMUSG00000086220, Col26a1, Trim56, Muc3a, ENSMUSG00000106476,
Irs3, Mblac1, Foxl3, ENSMUSG00000086873, Get4, Cyp2w1, ENSMUSG00000095016, Ints1, Eif3b, Iqce, Papolb, Mmd2, Gm43378, ENSMUSG00000090981, Zfp853, Eif2ak1, ENSMUSG00000075569, ENSMUSG00000091351, Gm15708, Ptcd1, Cpsf4, Zfp655, Rpl21, Gtf3a, Plut,
D5Ertd605e, Flt1, Pomp, ENSMUSG00000107317, Medag, ENSMUSG00000107164, Hsph1, ENSMUSG00000106674, ENSMUSG00000107262, N4bp2l2, ENSMUSG00000106692, ENSMUSG00000097321, Tfpi2, Gm44121, Gmfg-ps, Pon3, Sem1, Dlx6, Sdhaf3, Gm26774, Asns, Rpa3, Umad1, Gm45062, Glcci1,
1110019D14Rik, Tes, Gm15473, Gm4876, Cav2, Cav1, ENSMUSG00000098767, ENSMUSG00000098525, Gm42852, Kcnd2, Cped1, Fezf1, Gpr37, Pot1a, Snd1, Gm26021, Tnpo3, Nrf1, Mir96, Mir183, Ube2h, 1700095J07Rik, Zc3hc1, 1700012C14Rik, Tmem209,
Ssmem1, Cpa1, ENSMUSG00000098260, Gm37728, Gm13848, ENSMUSG00000087613, Akr1b8, Creb3l2, ENSMUSG00000107035, Luc7l2, Gm26008, Dennd2a, Gm38294, Trbv12-2, Prss1l, Prss1, Tmem139, Gm44284, Gm44731, Tpk1, Zfp467, Sspo, Atp6v0e2, 1700026J14Rik, Lrrc61,
Gimap5, Gpnmb, Igf2bp3, Stk31, Spmip4, Mir148a, ENSMUSG00000108145, Hoxa1, ENSMUSG00000098537, Hoxa2, Hoxaas2, Hoxa9, Mir196b, Hoxa11, ENSMUSG00000098435, ENSMUSG00000098683, ENSMUSG00000098717, ENSMUSG00000098969, Hoxa13, ENSMUSG00000098484, ENSMUSG00000098538, Adcyap1r1, Gm25726, ENSMUSG00000108098, Atoh1,
ENSMUSG00000107968, Prdm5, ENSMUSG00000085689, Igkv1-88, Gm43586, Rpl34-ps1, Thnsl2, Gm1070, Reep1, Vamp5, Kcmf1, Dnah6, Lrrtm4, Eva1a, Pole4, Sema4f, M1ap, Lbx2, ENSMUSG00000079511, Ccdc142, Mogs, Ino80b, Mthfd2, Gm43890, ENSMUSG00000098848,
Vax2, Vax2os, ENSMUSG00000081669, Gm5878, Spr-ps1, Rab11fip5, Noto, Egr4, Gm44023, Figla, Timcc, Gm44369, Gfpt1, Gm44417, Gm44418, Arhgap25, Prokr1, ENSMUSG00000108118, Efcc1, Gm44210, Rab43, Isy1, Gm26636, H1f10, Gm5577,
ENSMUSG00000106591, ENSMUSG00000108010, Podxl2, Chchd6, Gm20426, Chst13, Gm44123, ENSMUSG00000108784, Trh, A730049H05Rik, Gm15737, ENSMUSG00000097462, Gm44315, 4930511E03Rik, Eogt, Gm44065, Uba3, ENSMUSG00000084547, ENSMUSG00000087946, Gm43067, Gm44442, 1700049E22Rik, Gm44169, Itpr1, Gm16433,
ENSMUSG00000044574, Lhfpl4, Ttll3, Vhl, Atp2b2, Gm15082, Slc6a1, Cand2, Mir7660, Rho, Depp1, Zfp248, Cacna2d4, Ninj2, Ccdc77, Kdm5a, Usp18, ENSMUSG00000078042, Gm43933, Phc1, Rimklb, Gm10420, Gm5112, Foxj2, Gm26826,
Necap1, Gm50463, Lpcat3, Phb2, Emg1, Mir141, Gm29008, Mir200c, Atn1, Gm45234, Lrrc23, Cdca3, Usp5, Ptms, ENSMUSG00000055818, Mlf2, ENSMUSG00000107578, Zfp384, Ing4, Gm44597, Lpar5, Nop2, Iffo1, Mrpl51, Ncapd2,
Cd27, Plekhg6, Vwf, Ndufa9, 9330179D12Rik, 4921513H07Rik, Itfg2, ENSMUSG00000107946, Gm44000, Magohb, Gm44958, Gm18688, Smim10l1, ENSMUSG00000107771, Etv6, Bcl2l14, Gm44448, Lockd, H4c16, Art4, Arhgdib, Gm44258, A830011K09Rik, Pik3c2g, Aebp2,
Ldhb, Irag2, Gm43910, ENSMUSG00000067344, Bhlhe41, ENSMUSG00000085414, Bmal2, Smco2, Ppfibp1, Mrps35, Ergic2, 4732416N19Rik, ENSMUSG00000063171, ENSMUSG00000108148, ENSMUSG00000070995, ENSMUSG00000095288, Gm43908, ENSMUSG00000085355, Gm21814, AU018091, Mir290a, Mir290b, Tmc4, Cdc42ep5, Eps8l1,
Ppp1r12c, Dnaaf3, ENSMUSG00000108392, Cox6b2, Rpl28, Isoc2b, Gm44983, Sbk3, Zfp784, ENSMUSG00000109549, Epn1, Zfp787, Gm45841, Gm36371, Zfp583, Zfp78, Smim17, Or10am5, Aurkc, Gm7203, Zfp606, Rps5, Zfp324, Nlrp5-ps, Crx,
Crxos, Ass-ps1, Selenow, Ehd2, Kptn, Meis3, Inafm1, Tmem160, Gm29443, Gng8, ENSMUSG00000108671, Pnma8c, Ccdc8, Psg16, ENSMUSG00000074355, Mir3100, Vasp, Polr1g, Ppp1r13l, Mir343, Ppp1r37, Relb, Clptm1, Apoe, Nectin2,
Cblc, Gm44659, Gm16184, Gm44943, Zfp235, Zfp93, Zfp61, Tescl, ENSMUSG00000088354, Lypd5, Plaur, Cadm4, Zfp428, Cd79a, Gm44970, Grik5, Gsk3a, Tmem145, Megf8, ENSMUSG00000108518, ENSMUSG00000108503, B9d2, Cyp2s1, Gm46015, Gm23921,
Gm45225, Cyp2t4, Mia, Gm21983, Itpkc, ENSMUSG00000109143, Eid2, Timm50, Rps16, ENSMUSG00000077711, Plekhg2, Gm44710, Samd4b, Fbxo17, Ccer2, Map4k1, Eif3k, Gm26604, Rasgrp4, Gm16282, Fam98c, ENSMUSG00000099098, 2200002D01Rik, Ppp1r14a, Wdr87,
Catsperg2, Gm44954, Zfp790, ENSMUSG00000063623, Gm44600, Syne4, ENSMUSG00000109049, Prodh2, Arhgap33os, Proser3, Mir9769, Krtdap, Ffar1, Gm29439, Mag, Fxyd5, Fxyd7, ENSMUSG00000086631, Gm44837, Gm35611, Cebpa, ENSMUSG00000108575, Lrp3, Ankrd27, Rgs9bp,
ENSMUSG00000087914, AW146154, Gm20449, 2610021A01Rik, Gm17768, EU599041, Zfp719, Klk13, Klk8, 2310002F09Rik, Klk5, Klk4, ENSMUSG00000062073, Klk1, Gm36864, Mir7053, Napsa, Atf5, ENSMUSG00000074141, Nup62, Akt1s1, Tbc1d17, Mir707, Rcn3, Gm45669,
Mir150, ENSMUSG00000110279, Rps11, Slc17a7, Kash5, Mtag2, Gm45619, Snrnp70, Nucb1, Hsd17b14, 0610005C13Rik, Tmem143, Syngr4, Gm45674, Abcc8, Tph1, Saal1, Gtf2h1, Hps5, Spty2d1, Gm32031, Gm44969, Zdhhc13, Gm45282, Htatip2,
Prmt3, Tubgcp5, Cyfip1, Herc2, Gm34121, Gabrb3, ENSMUSG00000077356, Peg12, Chrna7, Gm44627, Fan1, ENSMUSG00000086232, 1810008I18Rik, Pcsk6, Gm20684, Snrpa1, Selenos, Gm45081, Gm18988, Aldh1a3, Lrrc28, Ttc23, Igf1r, Gm44946, Gm44532,
Gm44645, Chd2, Gm44737, Slco3a1, Mrps11, Mrpl46, ENSMUSG00000108791, Aen, Isg20, ENSMUSG00000089453, Fanci, Mir9-3, ENSMUSG00000102995, ENSMUSG00000103663, ENSMUSG00000108616, LOC118567517, Cib1, Gdpgp1, Vps33b, Fes, Gm44851, Blm, Gm44649, ENSMUSG00000109194, Bnc1,
ENSMUSG00000052779, Gm32850, Gm45056, Efl1, Saxo2, Gm44916, Tmc3, Il16, Gm39043, Abhd17c, Ctsc, Tmem126a, Gm44907, Gm45159, Ankrd42, Gm37008, Gab2, Clns1a, Rsf1os2, Pak1, Acer3, Gm44507, Gm44934, Gm45591, Serpinh1,
Pold3, Kcne3, Clpb, ENSMUSG00000073985, Folr1, Art5, Nup98, Gm45399, Or51ac3, Or52h1, Trim6, Or52n4, Trim3, Eif3f, Ric3, Akip1, BC051019, 1600010M07Rik, Gm23100, Gm45819, Sbf2, Zbed5-ps, Gm45615, Calcb, Gm34225,
Plekha7, Gm45153, Arl6ip1, ENSMUSG00000108979, Thumpd1, 4930505K13Rik, Abca14, Ern2, Cacng3, Zkscan2, Kdm8, Katnip, Gtf3c1, Gsg1l, 1700123J17Rik, Lat, Nfatc2ip, Gm45141, Sh2b1, Atxn2l, Nupr1, Gm44855, Tbx6, Ppp4c, Gm44854,
Tmem219, Zfp771, Sephs2, Gm44729, Gm45110, Fbrs, Hsd3b7, ENSMUSG00000108729, Armc5, Tgfb1i1, Mir3103, Tial1, ENSMUSG00000108626, Bag3, Inpp5f, Mcmbp, ENSMUSG00000108580, Gm10584, Nkx1-2, Ctbp2, ENSMUSG00000110282, Mgmt, Dpysl4, ENSMUSG00000110115, Nkx6-2,
Spef1l, Caly, Mtg1, Syce1, Cox8b, Ifitm3, Rplp2, Cracr2b, Gm10575, Chid1, Krtap5-25, Krtap5-21, Ctsd, Mir483, Igf2, Ins2, Ascl2, Tssc4, Gm44732, Cdkn1c, Slc67a1, ENSMUSG00000076944, Nadsyn1, ENSMUSG00000073778, Fgf15,
Fcor, Gm39121, Trappc5, Gm45231, Prr36, Snapc2, ENSMUSG00000087876, Gm6410, Gm44693, Gm18393, Gm44797, 4833411C07Rik, ENSMUSG00000085573, ENSMUSG00000084783, ENSMUSG00000047935, Sox1, Gm33326, Proz, Lamp1, Adprhl1, Gas6, 1700029H14Rik, Cfap97d2, Dlgap2, Kbtbd11,
BB014433, Myom2, Mcph1, Xkr5, Defb10, Defb11, Gm36879, Nek5, Slc25a15, Smim19, Slc20a2, Gm24735, Gm15816, Gm45164, ENSMUSG00000109237, Adam5, Mir8108, ENSMUSG00000110110, Gm10689, Ddhd2, Gm17484, ENSMUSG00000110351, Gm45647, Plpbp, ENSMUSG00000091154,
Adgra2, ENSMUSG00000097262, Gm45267, Adrb3, Mak16, Pofut3, Ppp2cb, Gtf2e2, ENSMUSG00000049476, Gm26978, Gm45349, Tnks, Gm34533, Gm16793, 5430403N17Rik, Frg1, 2810404M03Rik, Fam149a, Tlr3, Gm45542, Gm45512, Helt, Gm45481, 1190028D05Rik, Glra3,
ENSMUSG00000109697, Aadat, 4930512H18Rik, Spock3, Sgo2b, Tll1, Apela, Gm45886, Marchf1, Naf1, Zfp930, Zfp781a, Gm10033, Zfp869, Tssk6, Homer3, ENSMUSG00000109523, Comp, Crtc1, Klhl26, Uba52, Pde4c, Rab3a, Slc5a5, Babam1,
Mrpl34, Dda1, Plvap, Mvb12a, Colgalt1, Mir6769b, Unc13a, Insl3, Fcho1, Hsh2d, Eps15l1, Gm45779, Cherp, Slc35e1, ENSMUSG00000097000, Sin3b, ENSMUSG00000079011, Rbmxl1, Anapc10, Abce1, Rnf150, Scoc, Ndufb7, Mir8111, Il27ra,
Nanos3, Yju2b, ENSMUSG00000086067, Ier2, Trmt1, Rtbdn, Dhps, Vps35, Orc6, Neto2, Mir8109, N4bp1, ENSMUSG00000098434, ENSMUSG00000098534, Heatr3, ENSMUSG00000055968, Mir7071, Brd7, Nkd1, Nod2, Gm45504, Gm45641, Rpgrip1l, Fto, Gm45290,
ENSMUSG00000046413, Irx3, Lpcat2, Gnao1, Gm30606, ENSMUSG00000110710, Arl2bp, Gm31224, Cngb1, Gins3, ENSMUSG00000109997, Gm29682, Gm45887, Rrad, Gm33023, Ciao2b, ENSMUSG00000064494, Hsf4, E2f4, Thap11, Edc4, Pskh1, Slc7a6os, Prmt7, Smpd3,
Zfp90, Utp4, Derpc, Terf2, Mir7075, Nqo1, D030068K23Rik, Dhodh, Ist1, Hydin, ENSMUSG00000097409, Il34, ENSMUSG00000085068, Sf3b3, Fcsk, Ddx19b, Mlkl, Zfp1, Tmem231, Kars1, Terf2ip, ENSMUSG00000110435, Syce1l, Cmc2, Cenpn,
Mir7078, ENSMUSG00000110494, Mphosph6, ENSMUSG00000074065, Cdh13, Hsbp1, Necab2, Slc38a8, Zdhhc7, A130014A01Rik, Irf8, Gm27030, Mir7237, Zc3h18, Rnf166, Ctu2, Aprt, Trappc2l, Galns, Gm45893, Cdh15, Spata2l, Fanca, 4732419C18Rik, Gm45866,
Rab4a, Ccsap, Taf5l, Disc1, Gm45805, Nrp1, Mir1903, Itgb1, 4930433N12Rik, Gm31138, Alkbh8, Cwf19l2, Ddi1, Cfap300, Pgr, Arhgap42, Cntn5, ENSMUSG00000109590, Mtmr2, 1700012B09Rik, Mre11a, Ankrd49, Gm16302, Mtnr1b, Zfp26,
Fbxl12os, Gm48069, Eif3g, Icam1, Icam5, Zglp1, Cdkn2d, Ap1m2, Carm1, ENSMUSG00000111812, Angptl8, Plppr2, Swsap1, Prkcsh, Odad3, Zfp653, Gm16845, Gm49318, Zfp810, Anln, Bbs9, Gm10701, Dpy19l1, Gm47772, Dpy19l2,
Tbx20, ENSMUSG00000111275, E130101E03Rik, Glb1l2, Gm48796, Gm48901, Ntm, Nfrkb, Gm8162, ENSMUSG00000111468, Tmem45b, Gm47785, St3gal4, 4930581F22Rik, ENSMUSG00000110774, Gm25630, Pus3, Fez1, ENSMUSG00000077483, Ccdc15, Hspa8, D630033O11Rik, Gm47475, A030010E16Rik, Mfrp,
Rnf26, Gm26737, Gm49380, Hinfp, Vps11, Gm47186, Foxr1, Gm47204, Gm47232, Arcn1, Atp5mg, Cd3g, Cd3e, Gm48720, Mpzl2, Scn4b, Smim35, Tmprss4, Fxyd2, Dscaml1, ENSMUSG00000110997, Tagln, A830035O19Rik, Apoa5, Gm22659,
2900052N01Rik, Gm47153, Gm5617, Rbm7, Ncam1, Plet1, Pts, Gm47077, Il18, Fdxacb1, Cfap68, Mir34b, Mir34c, 4930550C14Rik, Rab39a, Gm16380, Cib2, Mir5710, Crabp1, ENSMUSG00000110989, Gm36940, Gm47175, Lingo1, Gm47235, Snx33,
Mpi, Cplx3, Ubl7, ENSMUSG00000097604, Mir6385, Stoml1, Loxl1, Parp6, Myo9a, Senp8, ENSMUSG00000052143, ENSMUSG00000111147, ENSMUSG00000111180, 4933433G08Rik, ENSMUSG00000111033, Rplp1, Kif23, 2300009A05Rik, Gm16759, Smad3, Gm36033, Lctl, Dis3l, Ints14, Dpp8,
ENSMUSG00000095738, ENSMUSG00000095892, Clpx, Kbtbd13, Pclaf, Ciao2a, Rps27l, C2cd4a, Ice2, Anxa2, Rnf111, Aqp9, Myzap, Tcf12, Gm27255, ENSMUSG00000096559, Gm20509, Khdc3, Gm27211, Gm28182, Onecut1, Bcl2l10, ENSMUSG00000111545, Gm5366, ENSMUSG00000109032,
Bmp5, Hmgcll1, Gm26903, Lrrc1, ENSMUSG00000099094, ENSMUSG00000065037, Cox7a2, Cdc50a, 4930429F24Rik, Gm46146, Impg1, Gm48387, D430036J16Rik, ENSMUSG00000097241, Lca5, Rwdd2a, Pgm3, Me1, A330041J22Rik, Mrap2, Cep162, ENSMUSG00000103710, Ctsh, ENSMUSG00000102406, Plscr1,
Gm16262, Pls1, Rnf7, Lrrc78, Rasa2, Copb2, ENSMUSG00000051074, Prr23a2, Gm1123, Esyt3, 1600029I14Rik, Gm47803, Gm37260, Amotl2, Gm47328, ENSMUSG00000089497, Nphp3, Gm33054, Uba5, Acad11, Gm46999, Acp3, Nudt16, Aste1, Nek11,
Col6a6, Col6a5, Gm29208, Mirlet7g, Ppm1m, Alas1, Gm33564, Gpr62, Parp3, Rrp9, Tex264, Rad54l2, Dcaf1, AA543401, Mapkapk3, Cacna2d2, Tmem115, Hyal1, Hyal3, Ifrd2, Gm16343, Gm20661, Rhoa, Tcta, Qrich1,
Dalrd3, ENSMUSG00000095798, Gm23034, Nckipsd, Gm37714, ENSMUSG00000103785, Ccdc51, Tma7, Smarcc1, Cspg5, Kif9, Klhl18, Rp31-ps19, Trank1, Dclk3, Stac, 4930545L08Rik, Gm47950, ENSMUSG00000097821, Trim71, Gm48007, ENSMUSG00000098161, Gm16295, Mir26a-1, Slc22a14,
Acaa1a, Exog, 4930516B21Rik, Gm47043, Xirp1, Rpl14, Ss18l2, ENSMUSG00000092042, Gask1a, Topaz1, Zfp105, Exosc7, Zdhhc3, Cdcp1, Ccr9, Slc6a20a, Gm17200, Gm17020, ENSMUSG00000110834, Dgkk, Clcn5, Usp27x, Gm14379, Prickle3, Gpkow,
Eras, Hdac6, Porcn, B630019K06Rik, Dynlt3, Tspan7, 1810030O07Rik, Med14, Gm14634, Maob, Efhc2, Fundc1, Mir5617, Elk1, Gm5124, Akap17b, Upf3b, Ndufa1, Rnf113a1, Rhox9, Zbtb33, Lamp2, Tex13d, Aifm1, Rbmx2,
Enox2, Mbnl3, Hs6st2, Usp26, Gpc4, Gm7851, Ccdc160, ENSMUSG00000087365, Rtl8c, Tm9sf5, Sox3, ENSMUSG00000087565, Fmr1, ENSMUSG00000098736, Gm14705, Mamld1, ENSMUSG00000077309, Gabre, Gabra3, Gabrq, Slc6a8, Pdzd4, L1cam, Renbp, ENSMUSG00000080829,
Slc10a3, Dkc1, ENSMUSG00000082244, Vbp1, Dxz4, Cfap47, Tmem47, Tsga8, Gk, Pcyt1b, AU015836, Gm14826, Las1l, Msn, Gm14810, Stard8, ENSMUSG00000073051, Nalf2, Arr3, Pdzd11, Kif4, Gm14902, Dlg3, Itgb1bp2, Gm4779,
8030474K03Rik, Nhsl2, Pin4, Cdx4, Ftx, ENSMUSG00000099126, Rlim, Abcb7, Pbdc1, 5330434G04Rik, Fgf16, Brwd3, Apool, Dach2, Klhl4, Sytl4, Tmem35a, Taf7l, Rpl36a, 3632454L22Rik, ENSMUSG00000081938, Esx1, Il1rapl2, Rnf128, Rbm41,
Psmd10, Atg4a, Col4a5, Gm15294, Gm4995, Ammecr1, Chrdl1, Alg13, Lhfpl1, Vcf2, Maged2, Fgd1, Tsr2, Huwe1, Gpr143, Mageh1, 9530051G07Rik, Acot9, ENSMUSG00000055109, Mbtps2, ENSMUSG00000081222, Adgrg2, Phka2, Gm15202, ENSMUSG00000080394,
Gm23786, Ap1s2, Piga, ENSMUSG00000085880, Gm1720, Gm15261, Hccs, Gm15246, ENSMUSG00000102693, Npbwr1, Alkal1, Gm19026, Gm37791, Vxn, ENSMUSG00000079671, Gm29520, Gm15818, Ppp1r42, ENSMUSG00000095780, Cops5, Gm5522, Gm29663, ENSMUSG00000069620, Gm37409, Gm38223,
Gm38120, ENSMUSG00000095853, Gm26345, Rpl7, Gdap1, Gm28785, Tfap2d, Tfap2b, Lincmd1, Mir206, Mcm3, Khdc1a, Gm16328, ENSMUSG00000102766, Mir30a, Gm28822, Gm37905, Gm15455, Gm37958, Gm5266, Cfc1, Prss40, ENSMUSG00000104098, Gm28415, 1110002O04Rik,
ENSMUSG00000102762, Ankrd23, ENSMUSG00000089906, Gm37506, Gm37135, Unc50, Coa5, Gm43213, 4930594C11Rik, ENSMUSG00000102650, Cracdl, Gm16152, ENSMUSG00000103531, Nms, Gm37309, ENSMUSG00000102471, 1700066B17Rik, Slc9a4, Gm35801, ENSMUSG00000102676, Tmem182, Gm28634, Gm23126, Ecrg4, ENSMUSG00000101395,
Bivm, Col5a2, Gm28320, 9330175M20Rik, Gm17767, Gm28055, Mfsd6, Hibch, Ccdc150, 4930444A19Rik, ENSMUSG00000100309, ENSMUSG00000101151, Spats2l, Sgo2a, Aox2, Flacc1, Capstert, Gm26813, Gm29596, Nop58, Cyp20a1, Cd28, Gm37039, 9530026F06Rik, Gm11599,
Platr12, Cmklr2, Gm13754, Cryga, Gm28845, Gm28925, Gm28926, Gm28923, Gm37181, Gm37100, Gm29114, ENSMUSG00000099707, Gm5528, Xrcc5, Rpl37a, Gm29185, Gpbar1, ENSMUSG00000093155, Fev, Cryba2, ENSMUSG00000099204, Glb1l, Stk16, Pax3, Rnf228,
ENSMUSG00000100562, Scg2, Gm6189, Gm38062, ENSMUSG00000065055, Gm47959, ENSMUSG00000101784, ENSMUSG00000104423, Krtap28-13, Daw1, Gm37738, Slc16a14, Sp140, Sp100, Gm17017, A630001G21Rik, ENSMUSG00000094834, Gm18180, Htr2b, Armc9, Nmur1, Gm37152, Akp3, Kcnj13, Neu2,
Inpp5d, Ugt1a10, Ugt1a7c, Hjurp, Gm29336, Platr5, Gm38277, Gm28721, ENSMUSG00000101997, Ramp1, Espnl, Gm28382, ENSMUSG00000101705, Capn10, Mab21l4, Gm15699, ENSMUSG00000099669, Gm37779, ENSMUSG00000089206, ENSMUSG00000100247, Gm24553, Serpinb8, Cntnap5a, Gm17916, Gm28466
